Organism: Homo sapiens
Source: KEA3, STRING library
Content: functional partners from STRING

Associated proteins (798):
ANKRD42, GNA15, GPD1, TNKS2, GAPDHS, GNA13, LONRF2, E2F8, NEDD4L, TEAD3, YIPF5, EPHA10, PDIK1L, KDM4E, CAVIN1, PRELID2, AKT2, FOXD4L5, EPHA4, EDA2R, FOXI3, FOXS1, STK38L, C1orf116, FOSL2,
GEM, NEK3, CDC25A, SOD1, HECTD3, LMX1B, PRKG2, RHNO1, MRPS7, PRKAB2, COL26A1, BMPR1B, ZIC2, BRD1, MRPL36, SOD3, MT1M, FOXK1, GNAT3, CDC42BPA, HIPK1, MAP2K2, LAMP2, PHKG2, SUV39H1,
FOXF1, MAP4K2, ARVCF, EGLN1, PIK3CD, EEFSEC, TRPA1, RABGEF1, BRPF3, TGFBR1, MAPK6, ORMDL2, BAG3, E2F2, MAP3K8, TRIP12, NTRK2, DCLK1, HORMAD2, SHANK1, PIK3CA, FOXD4L1, CDKL1, CAMK2A, HECTD1,
SCD, RPS27A, DPYS, RAP2B, MYO1F, IP6K1, CDK15, PPP2R5B, PDK4, RHEBL1, WWP2, WNT2B, ANKEF1, MAPK7, BATF2, IPMK, SOD2, DAPK2, DYRK1A, MYO6, AREL1, IDH3G, FOXL1, IGSF10, ACER1,
RB1, MACROD2, PNMA8B, RAP2C, CDC42BPB, PIK3C2B, SIRT5, CAMK1, RERGL, CYP2W1, EIF4G3, HDAC1, PRKAR2B, ULK3, FOXI1, PAK1, ERAS, FOSB, DIP2B, PAK3, MAPKAP1, CHRNB4, JKAMP, HBS1L, ANKS1A,
TCEANC2, EHMT2, NMT1, MIPEP, STK38, TPPP3, RALB, SLC2A8, TXNIP, CYP24A1, BMPR1A, ARRDC3, PTK6, PPP2R2C, REM1, WWC2, MAPK15, EIF4G1, SMURF1, STK17A, FBXO3, SH3RF2, GNB1, STK11, HOOK2,
HERC4, CPLANE2, PPP3CC, OR2AG1, FOXC2, TRIB2, TCEA3, HUWE1, FOXI2, PHKG1, FOXP3, PI4KB, LAMP5, TNS3, FOXP2, MXRA5, AKT3, PIDD1, IL4, PRKACB, RRAGB, FOSL1, PPP3CA, MAP2K4, RASL11B,
HIPK3, PUDP, RASL10A, MLLT10, RPL17, TRIB3, CDKL4, RASD1, KRAS, CDK1, ACVR1, PRKACA, SPRY4, TSC1, HSFX1, TSC22D3, COASY, CHADL, GNA11, RIPK3, RASL10B, MAPKAPK2, PPP2R5C, FRK, FOXD4L4,
MACROH2A2, PTEN, SNCA, PLAC8L1, GOLM2, CSNK1A1L, KANK1, GUCY2D, PPEF2, CDC25B, GNAO1, CAMK2D, RALA, A1BG-AS1, SUOX, TEN1-CDK3, HRAS, RASL11A, EPHA8, TCEA1, RPS5, FOXK2, HHLA1, ATR, LOC102724560,
PPP1R12C, DPYSL4, IRAK4, IP6K3, ADCY10, BCO2, MSH5, FOXB1, HSF4, EIF3CL, GPR151, SCAND3, TSC22D2, ADCY9, RICTOR, BRPF1, ANK1, PIK3C3, PIK3CB, NOTUM, FOXF2, RBL2, CERS5, TSSK6, TRPM2,
L3HYPDH, IGBP1, E2F1, PPP2CB, STK26, PPP1R12B, RRAS2, PIM2, MAP2K1, DOCK4, ASCC1, RRAGA, FOXG1, ANKRD53, E2F5, KDM3B, PLXNA4, MAP4K1, CERS2, E2F3, TCERG1L, EXOSC2, NPR1, ARF4, ZBED3,
PCDH12, RBL1, PDK3, FOS, RAB6B, SUV39H2, DIXDC1, CHEK1, JDP2, GSTZ1, PLEKHA7, CHRNA5, EXOSC4, HERC6, TOMM40, PDK1, CAMK4, PIM1, PRKCZ, KANK3, HAO1, E2F6, SCAP, PPP2R5A, PRKAB1,
TNS2, HSPA12A, RRAD, DIRAS1, UBE3B, BATF, ARF5, SMG1, RNASEL, TCF7, TPT1, DDIT4, C18orf32, RAD52, MAGI3, RTN1, GAPVD1, CIT, GUCY1B1, FOXN2, RASL12, NPHP4, PKMYT1, HSFX2, MOS,
CREB5, AXIN2, SCD5, FOXD4L6, CUL1, EXOSC8, REM2, MAPK10, KANK2, ANK2, PHLPP1, MAPK8, MAPK3, FOXM1, PPP4C, LAMP3, PRKCI, PLP1, PPP5D1P, ARF3, TSC22D4, ARRDC1, RPH3AL, SMYD1, JADE3,
RPS19, MLLT6, BDP1, RPS6, CNPPD1, DPYSL3, HDAC2, MAF1, GNA14, NEK7, CORO2B, MAGIX, YWHAZ, KCTD16, TNS1, SAMM50, TRPM3, FOXR1, HUNK, GPR39, RAP1A, MRAS, YWHAB, KDM4C, TEAD1,
PDK2, FOXP4, HECTD2, FOXD4, GNAT1, TSSK4, RERG, PSMD10, ANKRD27, GNAS, FOXD4L3, STK33, ANKAR, SMYD4, DIRAS2, IP6K2, CAMK1G, JADE2, SFN, PPP1CC, ARRDC5, CLPTM1, TSSK2, ADCY4, EGLN2,
ACVR1B, SLC2A6, CRMP1, TERT, EIF3H, DAPK3, ACER2, MTOR, DNAI7, HIPK4, NEK6, BPTF, STXBP5, LRRK1, FOXA3, BOLA2, MAP2K3, SH3PXD2A, PPP3CB, FOXJ3, DYRK4, DOCK2, DRICH1, GSK3A, EIF3C,
ARL11, TEAD2, PIK3C2A, KDM4A, DYRK2, RAB39A, ARRDC4, PRKAR1B, SETD2, VPS36, RIMS1, GNB3, FOXD1, SETMAR, ARL17B, SIRT1, UQCRFS1, TTC23, PPP5C, FOXN4, KDM4B, GNAZ, PINK1, KAT2A, GUCY1A1,
PHF14, STK17B, GSK3B, EGLN3, ADCY2, GUCY1A2, PPP1CA, FOXO3, DIRAS3, INSRR, MAST1, TPTE2, NPRL2, PPP2R2B, ANKS1B, MIB1, ARL17A, ANKRD61, RIT1, NTRK3, CAMK1D, MAPK1, DPYSL5, GNB4, TYRO3,
CDKN2B, NF1, MAPK4, ITGA9, GNAI1, GUCY2C, TESK2, KAT2B, PPP6C, IGF1R, FOXB2, SUB1, ADCY1, C22orf42, ARHGAP25, FAM131C, CDK3, SMYD5, FOXC1, CUL3, GAPDH, YWHAH, EPHB1, TSC22D1, MIB2,
ANKRD60, CLPTM1L, CDC25C, CDK4, APP, EIF3E, LAMP1, EPHA5, INSR, CDKL2, RIPK4, JAKMIP2, CDK5, IDH3B, ULK1, NOL3, CDK6, PLA2G4A, WWP1, GNAI3, FA2H, ANKRD44, GAS7, PPRC1, DOCK5,
PRKAR1A, DNAJC6, CDK7, AGPAT1, ACVR1C, GUCY2F, HJV, HSF2, MAGI2, FOXE3, WWTR1, RAP1B, NEDD4, PNCK, UPK2, FOXD3, YIPF7, FOXL2, PPP2CA, BOLA2B, RPTOR, STK35, GAK, PSKH1, YWHAE,
ORMDL1, RBM27, PPARGC1A, TRIB1, CASKIN1, STK24, KLF6, TNKS, TSSK1B, GATA3, FOXA2, ANK3, TXK, AIFM3, PRKDC, MYLK4, SLC2A13, FGF1, ASB7, PIM3, CNBD2, MELK, PRKAA1, GNB5, ORMDL3,
SMYD3, GNAL, ITCH, EXOSC6, TCEA2, YAP1, EXOC1, RORB, ADCY8, JADE1, NRAS, STK25, PI4KA, TP53RK, ACVRL1, FBXL7, JAZF1, WWC1, FOXA1, UBR5, CD68, LRRK2, P4HA2, CXCL3, FOXJ1,
GNAT2, FOXO4, TPTE, RAB12, HDAC8, TEAD4, CDK16, SMYD2, UBE3C, SMURF2, MAPK9, GPD1L, BCKDK, ADCY7, ATF3, SEMA3A, CDC37, DIP2C, BATF3, FOXD2, NUAK1, FOXO1, SHANK2, TSSK3, PDPK1,
FOXE1, DOCK1, NEK2, P2RX5, USH1G, CST7, CERS6, NIM1K, TP53INP2, HSD17B2, PSKH2, CDKN2A, FOXO6, CDK18, DIP2A, STK4, PRPF8, PPP2R2D, ARRDC2, SLC2A10, ANKLE1, EPHA6, PRKAA2, FOXQ1, F2RL3,
KDM4D, PTK7, DPYSL2, HDAC3, PRKAR2A, CDK14, RAB39B, TCEANC, ARF1, MAGI1, NUDT12, E2F4, MAPKAPK3, STK16, ALK, EXOSC3, CERS3, FOXN1, TSC2, NPC1L1, MKNK2, PHLPP2, PRKX, CDK17, ULK2,
RRAS, SLC2A12, NUAK2, ACER3, PAIP1, NPC1, DYRK1B, ADCY5, MAPK13, AJAP1, SH3PXD2B, MAPK14, CACUL1, REV1, PPP2R2A, GNAQ, PPEF1, TCERG1, SMPD2, VTI1A, HACE1, PPP2R5E, APLP2, MAPK12, ADCY6,
FOXH1, AFAP1, E2F7, YWHAG, VPS11, MAP3K4, APLP1, MED26, PASK, UBE3A, MCC, AURKA, ANKRD65, EHMT1, PAG1, CDK9, FOXP1, TMEM72, RIT2, NPR3, PIK3CG, CASKIN2, TRRAP, DR1, GNAI2,
ADCY3, HMHB1, ACTA2, CDK2, HERC3, PPP1R12A, MLST8, FOXR2, HECW2, ATG9A, LRATD1, RAP2A, RHEB, PLEKHA5, SLF1, PPP2R5D, GNA12, MAP2K5, GRXCR2, CTTNBP2, WNT2, FOXJ2, CDA, RHOT2, AKT1,
CERS4, WWC3, DOCK3, ANKDD1A, MAPK11, HIPK2, CASC3, CAT, GNB2, PPM1B, RHOT1, CHRNA3, TNFRSF19, HCK, PAK4, PSMD3, PPP1CB, ANKDD1B, HSF1, YWHAQ, ATF2, HERC5, ATF7, STK40, EDN1,
ZMYND15, FOXN3, RASD2, PIK3R1, PIK3C2G, TOMM40L, PAK2, LARS1, HECW1, CDK10, EVC2, HSPA8, VPS18, DDIT4L, RPL8, DYRK3, EIF4G2, MYO1E, KANK4, NPR2, PRKACG, BLK, STK3

Kinase: STK32A (serine/threonine kinase 32A)
